# Osteolysis

Organism: Homo sapiens
Source: miEAA, MNDR precursor

microRNAs (549):
hsa-mir-370, hsa-mir-28, hsa-mir-26a-2, hsa-mir-135a-1, hsa-mir-224, hsa-mir-378a, hsa-mir-33a, hsa-mir-106b, hsa-mir-3130-2, hsa-mir-1285-2, hsa-mir-9-3, hsa-mir-100, hsa-mir-3130-1, hsa-mir-136, hsa-mir-519a-2, hsa-mir-942, hsa-mir-633, hsa-mir-760, hsa-mir-625, hsa-mir-320d-2, hsa-mir-1302-7, hsa-mir-617, hsa-mir-378d-2, hsa-mir-128-2, hsa-mir-450a-1,
hsa-mir-497, hsa-mir-1297, hsa-mir-181b-2, hsa-mir-611, hsa-mir-208a, hsa-mir-1266, hsa-mir-149, hsa-mir-371a, hsa-mir-455, hsa-mir-384, hsa-mir-147a, hsa-mir-632, hsa-mir-320d-1, hsa-mir-185, hsa-mir-16-2, hsa-mir-302d, hsa-mir-1471, hsa-mir-641, hsa-mir-148a, hsa-mir-7-1, hsa-mir-103a-1, hsa-mir-34c, hsa-mir-361, hsa-mir-526b, hsa-mir-615,
hsa-mir-621, hsa-mir-638, hsa-let-7f-1, hsa-mir-1285-1, hsa-mir-550a-1, hsa-mir-512-1, hsa-mir-194-2, hsa-mir-30e, hsa-mir-516b-1, hsa-mir-382, hsa-mir-188, hsa-mir-1293, hsa-mir-492, hsa-mir-520c, hsa-mir-409, hsa-mir-520e, hsa-mir-320c-2, hsa-mir-92a-2, hsa-mir-26b, hsa-mir-874, hsa-mir-378e, hsa-mir-199a-1, hsa-mir-516a-1, hsa-mir-552, hsa-mir-7-3,
hsa-mir-509-1, hsa-let-7f-2, hsa-mir-516a-2, hsa-mir-1260a, hsa-mir-640, hsa-mir-521-2, hsa-mir-202, hsa-mir-1322, hsa-mir-24-1, hsa-mir-124-3, hsa-mir-7-2, hsa-mir-128-1, hsa-mir-378b, hsa-mir-29a, hsa-mir-642a, hsa-mir-218-1, hsa-mir-195, hsa-mir-542, hsa-mir-1228, hsa-mir-101-2, hsa-mir-659, hsa-mir-30a, hsa-mir-146b, hsa-mir-1258, hsa-mir-572,
hsa-mir-584, hsa-mir-525, hsa-let-7d, hsa-mir-98, hsa-mir-374a, hsa-mir-190a, hsa-mir-548d-2, hsa-mir-377, hsa-mir-548a-1, hsa-mir-519c, hsa-mir-532, hsa-mir-122, hsa-mir-152, hsa-mir-345, hsa-mir-410, hsa-mir-1233-1, hsa-mir-513b, hsa-mir-338, hsa-mir-510, hsa-mir-518a-2, hsa-mir-190b, hsa-mir-671, hsa-mir-589, hsa-mir-3179-3, hsa-mir-19b-2,
hsa-mir-15b, hsa-mir-198, hsa-mir-488, hsa-mir-92b, hsa-mir-3179-1, hsa-mir-1245a, hsa-mir-22, hsa-mir-301b, hsa-mir-1299, hsa-mir-147b, hsa-mir-582, hsa-mir-514a-1, hsa-mir-451b, hsa-mir-1275, hsa-mir-938, hsa-mir-765, hsa-mir-129-2, hsa-mir-194-1, hsa-mir-15a, hsa-mir-378d-1, hsa-mir-524, hsa-mir-187, hsa-mir-1181, hsa-mir-658, hsa-mir-575,
hsa-mir-608, hsa-mir-320b-1, hsa-mir-491, hsa-mir-506, hsa-mir-369, hsa-mir-379, hsa-mir-600, hsa-mir-19a, hsa-mir-637, hsa-mir-378h, hsa-mir-758, hsa-mir-551a, hsa-mir-30d, hsa-mir-1224, hsa-mir-601, hsa-mir-512-2, hsa-mir-367, hsa-mir-196a-2, hsa-mir-320e, hsa-mir-181a-2, hsa-mir-93, hsa-mir-216b, hsa-mir-509-3, hsa-mir-569, hsa-mir-103b-2,
hsa-mir-527, hsa-mir-34b, hsa-mir-106a, hsa-mir-130a, hsa-mir-329-1, hsa-mir-577, hsa-mir-515-2, hsa-mir-378g, hsa-mir-518a-1, hsa-mir-214, hsa-mir-518c, hsa-mir-222, hsa-mir-215, hsa-mir-452, hsa-mir-375, hsa-mir-363, hsa-mir-365a, hsa-mir-1286, hsa-mir-520h, hsa-mir-548b, hsa-mir-298, hsa-mir-153-2, hsa-mir-381, hsa-mir-330, hsa-mir-154,
hsa-mir-507, hsa-mir-3196, hsa-mir-571, hsa-mir-448, hsa-let-7b, hsa-mir-18a, hsa-mir-499b, hsa-mir-1302-4, hsa-mir-1179, hsa-mir-595, hsa-mir-663b, hsa-mir-661, hsa-mir-411, hsa-mir-1273c, hsa-mir-103b-1, hsa-let-7a-2, hsa-mir-362, hsa-mir-501, hsa-mir-124-1, hsa-mir-296, hsa-mir-433, hsa-mir-183, hsa-mir-125b-2, hsa-mir-941-4, hsa-mir-99a,
hsa-mir-431, hsa-mir-486-1, hsa-mir-204, hsa-mir-320a, hsa-mir-652, hsa-mir-935, hsa-mir-127, hsa-mir-450b, hsa-mir-548d-1, hsa-mir-302a, hsa-mir-548a-2, hsa-mir-655, hsa-mir-181d, hsa-mir-941-1, hsa-mir-483, hsa-mir-1180, hsa-mir-513a-1, hsa-mir-885, hsa-mir-423, hsa-mir-1231, hsa-mir-519a-1, hsa-mir-550a-2, hsa-mir-650, hsa-mir-654, hsa-mir-1229,
hsa-mir-518f, hsa-mir-711, hsa-mir-744, hsa-mir-509-2, hsa-mir-320b-2, hsa-mir-124-2, hsa-mir-500b, hsa-mir-210, hsa-mir-449c, hsa-mir-145, hsa-mir-635, hsa-mir-181b-1, hsa-mir-9-2, hsa-mir-451a, hsa-mir-1246, hsa-mir-520b, hsa-mir-1469, hsa-mir-196b, hsa-mir-421, hsa-mir-193b, hsa-mir-629, hsa-mir-767, hsa-mir-130b, hsa-mir-129-1, hsa-mir-346,
hsa-mir-133a-1, hsa-mir-522, hsa-mir-508, hsa-mir-548c, hsa-mir-520g, hsa-mir-521-1, hsa-mir-520f, hsa-mir-138-1, hsa-mir-125a, hsa-mir-1245b, hsa-mir-550b-2, hsa-mir-519d, hsa-mir-29b-2, hsa-mir-503, hsa-mir-1256, hsa-mir-574, hsa-mir-515-1, hsa-mir-657, hsa-mir-422a, hsa-mir-1183, hsa-mir-199a-2, hsa-mir-605, hsa-mir-133b, hsa-mir-376b, hsa-mir-1207,
hsa-mir-941-3, hsa-mir-922, hsa-mir-539, hsa-mir-297, hsa-mir-218-2, hsa-mir-372, hsa-mir-103a-2, hsa-mir-10a, hsa-mir-619, hsa-mir-223, hsa-mir-3148, hsa-mir-1-1, hsa-mir-186, hsa-mir-1302-2, hsa-mir-142, hsa-mir-148b, hsa-mir-196a-1, hsa-mir-429, hsa-mir-1305, hsa-mir-374b, hsa-mir-140, hsa-mir-326, hsa-mir-1915, hsa-mir-1249, hsa-mir-561,
hsa-mir-502, hsa-mir-4257, hsa-mir-126, hsa-mir-146a, hsa-mir-505, hsa-mir-495, hsa-mir-143, hsa-mir-3186, hsa-mir-23b, hsa-mir-628, hsa-mir-1271, hsa-mir-376a-1, hsa-mir-493, hsa-mir-376a-2, hsa-mir-1302-5, hsa-mir-591, hsa-mir-513c, hsa-mir-200a, hsa-mir-342, hsa-mir-1302-3, hsa-mir-518b, hsa-mir-107, hsa-mir-513a-2, hsa-mir-610, hsa-mir-449a,
hsa-mir-432, hsa-mir-20a, hsa-mir-3163, hsa-mir-1247, hsa-mir-365b, hsa-mir-1302-8, hsa-mir-523, hsa-mir-132, hsa-mir-564, hsa-mir-545, hsa-mir-517a, hsa-mir-92a-1, hsa-mir-99b, hsa-mir-192, hsa-mir-622, hsa-mir-193a, hsa-let-7a-1, hsa-mir-490, hsa-mir-141, hsa-mir-1184-1, hsa-mir-4306, hsa-mir-766, hsa-mir-519e, hsa-mir-1236, hsa-mir-425,
hsa-mir-873, hsa-mir-487a, hsa-mir-550a-3, hsa-mir-662, hsa-mir-200b, hsa-mir-301a, hsa-mir-299, hsa-mir-24-2, hsa-mir-596, hsa-mir-3151, hsa-mir-514a-2, hsa-mir-544a, hsa-mir-646, hsa-mir-599, hsa-mir-567, hsa-mir-2110, hsa-mir-514a-3, hsa-mir-592, hsa-mir-9-1, hsa-mir-583, hsa-mir-769, hsa-mir-1202, hsa-mir-18b, hsa-mir-614, hsa-mir-337,
hsa-mir-181c, hsa-mir-450a-2, hsa-mir-3940, hsa-mir-302f, hsa-mir-485, hsa-mir-151b, hsa-mir-378c, hsa-mir-19b-1, hsa-mir-331, hsa-mir-23a, hsa-mir-598, hsa-mir-1227, hsa-mir-27b, hsa-mir-26a-1, hsa-mir-101-1, hsa-mir-557, hsa-mir-1827, hsa-mir-487b, hsa-mir-138-2, hsa-mir-624, hsa-mir-499a, hsa-mir-590, hsa-mir-1302-6, hsa-mir-3179-2, hsa-mir-135a-2,
hsa-mir-199b, hsa-mir-181a-1, hsa-mir-29c, hsa-mir-376c, hsa-mir-221, hsa-mir-660, hsa-mir-325, hsa-mir-96, hsa-mir-191, hsa-mir-203a, hsa-mir-944, hsa-let-7c, hsa-mir-1233-2, hsa-mir-933, hsa-mir-668, hsa-let-7a-3, hsa-mir-320c-1, hsa-mir-1-2, hsa-mir-663a, hsa-mir-449b, hsa-mir-31, hsa-mir-642b, hsa-mir-373, hsa-mir-489, hsa-let-7g,
hsa-mir-217, hsa-mir-208b, hsa-mir-636, hsa-mir-125b-1, hsa-mir-570, hsa-mir-1301, hsa-mir-33b, hsa-mir-151a, hsa-mir-708, hsa-let-7i, hsa-mir-2355, hsa-mir-2861, hsa-mir-544b, hsa-mir-630, hsa-mir-30c-1, hsa-mir-378f, hsa-mir-520d, hsa-mir-10b, hsa-mir-27a, hsa-mir-718, hsa-mir-1972-1, hsa-mir-518e, hsa-mir-302b, hsa-mir-593, hsa-mir-526a-1,
hsa-mir-153-1, hsa-mir-1287, hsa-mir-134, hsa-mir-1302-1, hsa-mir-520a, hsa-mir-212, hsa-mir-484, hsa-mir-30c-2, hsa-mir-664a, hsa-mir-25, hsa-mir-1234, hsa-mir-105-2, hsa-mir-105-1, hsa-mir-21, hsa-mir-335, hsa-mir-1909, hsa-mir-675, hsa-mir-454, hsa-mir-1296, hsa-mir-139, hsa-mir-205, hsa-mir-647, hsa-mir-95, hsa-mir-32, hsa-mir-302c,
hsa-mir-197, hsa-mir-616, hsa-mir-500a, hsa-mir-340, hsa-mir-29b-1, hsa-mir-498, hsa-mir-216a, hsa-mir-424, hsa-mir-302e, hsa-mir-20b, hsa-mir-383, hsa-mir-200c, hsa-mir-1303, hsa-mir-494, hsa-mir-155, hsa-mir-378i, hsa-let-7e, hsa-mir-627, hsa-mir-339, hsa-mir-17, hsa-mir-133a-2, hsa-mir-323b, hsa-mir-328, hsa-mir-548a-3, hsa-mir-324,
hsa-mir-16-1, hsa-mir-144, hsa-mir-1323, hsa-mir-135b, hsa-mir-150, hsa-mir-612, hsa-mir-602, hsa-mir-504, hsa-mir-648, hsa-mir-517c, hsa-mir-519b, hsa-mir-1290, hsa-mir-516b-2, hsa-mir-323a, hsa-mir-182, hsa-mir-526a-2, hsa-mir-30b, hsa-mir-603, hsa-mir-300, hsa-mir-329-2, hsa-mir-550b-1, hsa-mir-34a, hsa-mir-211, hsa-mir-511
